# tRNA dihydrouridine synthesis

Organism: Sus scrofa
Source: Gene Ontology annotations
Aspect: biological process
Evidence codes: IBA biological aspect of ancestor; IEA electronic annotation

The process whereby a uridine in a transfer RNA is converted to dihydrouridine.

Genes annotated directly (4):
- DUS4L (dihydrouridine synthase 4 like): involved in, IEA
- DUS3L (dihydrouridine synthase 3 like): involved in, IEA
- DUS1L (dihydrouridine synthase 1 like): involved in, IEA
- DUS2 (dihydrouridine synthase 2): involved in, IBA; IEA

Identifier: GO:0002943
Parent terms: is a tRNA modification
